# 15897889-Table2

Organism: Homo sapiens
Source: Harmonizome dataset GeneSigDB Published Gene Signatures
Set type: PubMedID
Association: gene-PubMedID associations by PubMedID of publication reporting gene signature
Measurement: association by data aggregation

Genes (59):
AKAP12 ALDH3B2 ANXA1 AP3B2 ARPC1B ATP5ME BNIP3L CALU CCN2 CCNL2 CEPT1 CNKSR1 COL3A1 CTCF CTNND1 CXCL2 CYCS DAXX EFNB1 EIF3L EIF4E FGFR4 FN1 GABBR1 GALNT2
GLRX GNPNAT1 HGF HLA-DQA1 HNRNPC HSD17B10 IGFBP3 ITGB8 LCK MT1X NDRG1 NGF OAZ1 PDCD5 PDE3A PRDX4 PRSS23 RHOB RHOD RPL7A SGPL1 SLC18A2 SLC30A5 SOD1 SYK
TAF10 TAF1C TBCA TPR TXNRD2 UGCG USP1 VIM ZFP36L1

Study: PMID:15897889
Link: http://genesigdb.org/genesigdb/signaturedetail.jsp?signatureId=15897889-Table2
